# Androstenedione

Organism: Homo sapiens
Source: Harmonizome dataset MW Enzyme Metabolite Associations
Set type: metabolite
Association: protein-metabolite associations from low-throughput or high-throughput metabolomics studies
Measurement: association by data aggregation

Genes (13):
- AKR1C3 (aldo-keto reductase family 1 member C3)
- AKR1D1 (aldo-keto reductase family 1 member D1)
- CYP11B1 (cytochrome P450 family 11 subfamily B member 1)
- CYP11B2 (cytochrome P450 family 11 subfamily B member 2)
- CYP17A1 (cytochrome P450 family 17 subfamily A member 1)
- CYP19A1 (cytochrome P450 family 19 subfamily A member 1)
- HSD17B3 (hydroxysteroid 17-beta dehydrogenase 3)
- HSD17B6 (hydroxysteroid 17-beta dehydrogenase 6)
- HSD3B1 (hydroxy-delta-5-steroid dehydrogenase, 3 beta- and steroid delta-isomerase 1)
- HSD3B2 (hydroxy-delta-5-steroid dehydrogenase, 3 beta- and steroid delta-isomerase 2)
- SRD5A1 (steroid 5 alpha-reductase 1)
- SRD5A2 (steroid 5 alpha-reductase 2)
- SRD5A3 (steroid 5 alpha-reductase 3)

Link: https://www.kegg.jp/entry/C00280
